EPR1 binding targets (part 2 of 3)
Arabidopsis thaliana, Plant Cistrome DAP-seq (O'Malley et al. 2016)

Family: MYBrelated
GEO sample: GSM1925524
Assay: DAP-seq on PCR-amplified, unmethylated leaf genomic DNA
Peaks: 23887
Target rule: peak summit from 1,000 bp upstream to 200 bp downstream of the gene start

Genes with a peak near their start, continued:
AT5G14550, AT2G44578, AT2G13690, AT4G08190, AT2G33400, AT2G19290, AGP7, AT4G04580, AT1G44130, AT2G38350, AT3G48970, AT4G18850, MNP, AUF2, AT2G28360, AT5G38197, BGLU28, AT5G05880, AT1G73760, AT2G32020, MAML-4, BZIP28, AT2G35387, AT3G52800, AT2G13623,
AT4G39190, AT4G18680, AT4G36988, AT5G39895, AT3G50764, NPC3, DHDPS2, AT5G53910, VIN3, AT5G41690, PLC8, AT1G72090, AT1G09160, AT4G33800, AT1G19990, LDOX, UBP2, EMB2786, MEE55, AATP1, AT2G20595, MYB64, AT3G25795, UBC14, AT5G27220,
AT4G16960, AT2G01990, HDG12, PUP18, GRIK1, CBL9, CYP86C1, NF-YC3, TPR5, AT4G12210, AT3G44150, AT2G43600, EMB2785, AT3G19400, DRB2, WNK8, AT5G16460, AT1G10100, AT5G25790, AT4G31050, AT4G13600, AT5G12270, TLP-3, ALDH10A9, OZF1,
IRX9, LHT2, AT1G57590, AT4G08330, CYP96A9, CCD8, AT1G22690, AT4G06676, DA1, AT3G05602, AT1G67390, AT5G59080, AT5G18130, MIR823, AT1G22790, cpHsc70-2, AT3G03980, AT1G46912, AT4G29950, AT3G23260, RNEE/G, TTN5, AT1G33770, SWEET10, RXF12,
GRP3S, TET12, AT2G25310, HDG8, SIB1, ABF2, AT4G33700, G3Pp1, BSK10, AT3G45670, GUS1, AT4G23080, AT2G44320, DMR6, KNAT3, AT3G43340, P4H5, AT3G24790, LCR82, RRC1, ORP3C, AT5G42660, AT4G08406, AT3G13610, bZIP7,
FBA7, AT5G44345, BGLU10, AT4G39020, AT1G33940, TBL20, AT5G52975, RHB1A, AT5G38760, AT2G16881, AT2G41330, AT2G20780, AT4G34950, AT3G59480, AT1G77650, RHA1A, SOBIR1, AT4G15650, AT4G24330, ABCA3, AT3G11500, AT1G72410, GRP9, MPK14, AT3G55190,
AT5G67411, AT1G70380, AT1G48010, AT3G29385, COR27, AT5G07770, AT2G32970, PCR11, PIN3, ABCB28, AT1G32763, AT3G25805, ENODL4, AT2G34700, AT2G19730, AT4G26225, EXO70H7, AT2G27930, AT5G57340, SCRL27, AT4G28100, AT4G31880, AT2G35736, FRO5, ABCG32,
AT2G25430, AT5G60580, AT1G65920, AT4G20200, AT5G37000, AT1G57980, CYP71B14, AT1G09510, AT5G64480, AT4G31450, YSL5, AT2G25320, RD22, AT2G44400, UBP20, AT2G30320, AT1G49210, AT5G66568, AT1G47300, AT5G06020, AT5G56850, AT3G22210, FBA5, AT4G35720, LBD40,
PERK12, MET1, NRT2.2, AT3G27906, CSP3, UGT78D2, AT1G37162, PP7, AGL46, AT4G28920, AT5G49390, AT5G01880, AT1G75860, AT3G46666, AT5G38520, AT5G16567, UGE3, AT2G26600, AT1G21395, DIR5, AT1G61730, AT4G31480, MEE18, AT2G37520, GLTP1,
AT3G07730, AT1G45100, AT5G08630, AT1G56385, AT2G21195, sks18, AT5G17500, LSM8, AT4G17670, RTFL1, ALDH5F1, AT3G03130, AT4G15990, AT4G25890, FAS1, DAL1, LAC5, SIEL, SHN3, ML4, AT2G42980, AT5G47390, LBD16, AT2G24870, AT5G25420,
VDAC3, AT1G32650, AT3G04860, AT1G14260, AT2G44430, AT1G72130, AT4G14160, CDC20.3, AT3G12410, AT5G25400, AT3G53680, CKS1, AT1G29110, AT3G43670, SCRL10, AT5G21130, AT1G70650, AT5G06830, LRL2, YY1, SCRL20, AT3G42725, AT1G47485, AT5G61290, AT2G24950,
AT3G53065, PLA2A, AT5G62240, CPK22, AT2G40760, AT1G12938, AT4G14020, RL2, IRE1-1, AT2G27229, TT4, GC5, AT5G02240, AT5G47550, AT3G49980, AT5G50170, AT3G22150, RL1, AT5G46600, HMG1, HMGB4, AT4G13580, EMB975, AT5G40275, MS2,
AT1G13755, Cpn60beta2, HTA11, AT4G16180, AT3G29034, AT3G19410, WPP2, MYB98, AT1G48330, AT2G26370, AT5G49170, AT1G24405, CPK27, ARO3, AT4G19760, WLIM2a, HB18, AT3G13480, AT2G15000, GLX2-1, AT4G00895, AT3G04330, MGP2, AT2G15340, AT4G04730,
GRP14, ANX2, ATL4H, AT1G32280, AT1G53110, LEA18, AT3G52730, AT3G21000, SULTR3;5, AT2G16710, AT3G56720, AT4G32370, AT3G47910, GALS3, AT1G44094, DML2, AT5G23035, AT4G34550, AT4G00700, AT2G34030, AT3G58310, KAS III, GulLO4, AT1G12855, AT4G10520,
WRKY14, AT2G04280, ERF13, AT1G76360, AT2G37480, DJ1B, AT2G24550, ZAP1, BCA3, MEE47, AT3G05725, AT1G61890, AT4G20220, AT3G51230, ESE1, ACT2, AT1G75640, EME1B, AT3G49630, AT3G55665, AT2G43255, AT1G28305, CLASP, AT2G25312, 4CL1,
MYBR1, PAB3, ENODL19, AT4G31620, AT2G17170, AT1G75150, AT2G15555, CLE8, SQE3, AT1G52720, RKD3, PrfB3, MCM5, AT2G15260, AT4G11655, FAD2, SFP1, PGR3, AT1G55430, IQD5, RABA5a, LEA3, AT5G15240, AT1G79150, AT1G30090,
AT4G16460, SNL5, AT1G04420, AT1G33607, AT3G50090, SOS3, WRKY9, AT2G16200, bZIP44, CML43, MYB82, AT1G78460, ARL2, TPS14, AT3G54802, AT3G17152, AT2G05410, AT5G35526, AT5G67390, AT1G26762, AT4G10110, AT1G71450, AT5G48655, AT3G45285, PRH75,
AT3G20450, AT4G03292, AT5G21110, ARP8, AT2G16005, AT1G54775, GALK, UXS6, KRP2, AT5G11930, AT4G00695, NADP-ME2, AT1G70150, AT2G29670, CW14, SVR7, AT2G31010, AT1G79720, AT5G18450, AT2G27800, AT1G20490, MBD02, CYCD3;2, UBC27, AT1G74490,
AT5G01050, CYTC6A, AT1G61060, AT4G12220, UCN, emb2394, AT5G16810, AT1G64710, AT2G46040, AT3G24210, VND7, AT3G57010, NAC3, MPPBETA, RSH1, AT5G17233, AT2G47390, AT1G77270, AT4G15160, SRO1, MIR167d, MUS81, AT2G38152, NRT2.4, RBE,
AT1G11185, PDC2, COBL2, AT3G60290, AT1G77840, XT1, AT1G44960, PLAT2, ATCAD4, WOX7, RHS17, AT5G37150, PHS1, AT5G51960, AT5G40720, RPB5D, CPK21, AT1G02320, GH9B11, ATK3, ASP3, AT3G45220, IPP1, CSLG2, AT2G16580,
BGAL14, AT5G66840, OSM34, AT4G37240, AT4G12940, AT2G31220, AT3G28550, AT3G57160, EMB2775, AT3G60318, AT3G22142, AT2G33760, AT4G36550, AT1G74055, AT1G53600, AT5G22270, JAG, MEA, AT3G54760, AT4G27620, AT5G09270, AT5G54870, AT5G23840, NAT12, AT5G11080,
AT2G10970, ALDH3H1, AT1G77220, PUM12, EXPA18, AT3G01313, AT1G49280, AT1G04330, E13L3, TRN1, ILL5, ACD1-LIKE, RBP47B, AT5G56190, AT4G39420, AT1G64650, AT3G56810, AT2G38370, AT2G40400, CARA, PEI1, MPK1, AT3G44235, AT4G05460, AT3G13140,
AT1G60890, AT3G01190, SBPASE, ATL8, AT4G17100, CLA1, WHY3, AT1G53542, PPD1, AT1G22680, AT4G14251, AT5G55893, AT1G15060, AT5G42053, AT1G02550, AT5G63180, AT3G01870, AT3G59570, AT1G77525, AT2G28720, AT2G44290, AT3G25680, AT5G57060, AT3G52605, AT4G39470,
CYP705A2, AT5G19290, AT1G51900, AT2G23160, AT4G35610, AT5G27770, EXPA25, AT3G01960, AT4G15060, PMEPCRF, PDE318, AT1G20060, AT2G33630, F3H, AT2G24735, AT4G19500, CIPK20, CPSRP54, MIR395a, TPR16, AT4G33480, AFB3, AT5G12900, AT5G39920, AT4G39820,
AT1G28630, AT5G42420, ALD1, AT5G28630, AT5G26150, AT4G13690, NIP4;1, MIOX2, AT1G78210, AT5G05140, PGRL1B, GSTT3, AT2G29800, AT4G08520, AT5G08450, RING, AT1G23500, UPF3, AT4G40085, AT2G22955, AT1G75650, AT3G62160, AT1G18265, AT5G08510, MSRB5,
RALFL7, XIH, AT4G28930, AT1G43010, AT3G28370, ABA1, AT1G53265, AT5G39581, SHA1, NAC028, MES16, AT2G36950, RAPTOR1, AT1G66720, GA2OX2, COPT3, FLA17, CIPK23, AT4G28160, CRY1, AT5G28690, CYCD2;1, AT2G18720, AT5G17110, AT4G04925,
AT2G34290, PMT1, AT2G44995, AT4G17270, FQR1, AT4G18650, CID3, AZG2, COR15B, AT4G13720, SCPL9, TPR8, AT1G13609, AGC2-1, AT1G57777, AT5G03020, ARV2, PHT1;8, AT4G04690, AT1G50470, AT1G13350, AT2G42520, CSLG3, DEAR2, NHL25,
AT5G02680, MTA, LCR84, SBT5.4, AT1G79010, AT3G60750, AT5G05120, AT1G07050, ORG4, BRC1, SAR1B, WRKY49, AT5G57565, SCO1, AT2G33550, AT3G25290, GAE5, AT1G76350, FLA20, RIBA2, PUM8, AT4G27890, AT5G49600, AT1G01073, AT2G45020,
AT2G46230, EIF3B-2, AT3G01270, AT2G24420, AT5G03600, AT4G01580, AT4G32285, AT1G28610, AT1G63190, AT5G25270, CYP94D2, AT2G47280, AT1G14580, CYP71B26, AT5G02860, AT4G04972, AT2G23650, AT4G33080, ABCC10, bZIP1, AT2G25482, iqd2, AT3G55795, ULP1D, IGMT2,
AT3G49440, GGPS1, MKK10, AT5G45690, AT3G19030, SEX1, UBP23, DYL1, AT4G11400, AT5G58005, AT3G19035, AT1G10690, AT1G52860, ROPGEF14, AT4G16470, CLPB2, AT2G27535, ERD4, BGLU16, AT1G71480, RGL3, AT4G26940, AT3G47160, AT1G53180, MIR777,
AT1G77600, AT5G42460, LCR20, AT3G13430, MYB72, AT1G70770, AT1G18830, ACR5, AT4G27130, AT1G32190, BI1, MYB6, PAP10, AT4G14815, AT5G35430, ERD3, RING1A, CP5, AT5G38340, AT3G20800, AT1G49220, AGL39, AT3G59180, PEN3, AT3G50160,
IAA1, FAB1, AT1G61490, IDL4, IQD25, MIRO2, AT2G39415, AT4G02715, AT5G43260, MBD1, AIB, AT3G02670, CRK37, AT4G21903, AT4G21910, AT3G12510, AGL36, AT1G44770, AT5G56060, MIR160c, AT4G32790, AT2G21235, AT1G21550, AGL43, AT3G16560,
UBQ13, AT3G07010, AT3G45830, AT3G49490, AT1G29660, AT4G13000, J3, AT2G04570, AT4G32105, GALT1, AT3G05340, AT5G57330, MYB22, GLYI8, AT1G80831, SIP1, LKP2, AT5G49690, AT4G00420, RRP41, SEX4, GATL7, AT4G17610, AT3G13310, SERK1,
AT1G20300, CDC27a, SCRL8, AT4G25150, AT3G26080, AT5G15010, AT2G16405, AT4G02690, HVA22G, VIM5, AT1G14455, bHLH121, XW6, AT1G06470, AT5G39900, AT5G63490, APL, MTM2, ERF53, PRR3, AT5G13590, AT1G62450, AAO3, AT1G57700, AK-HSDH II,
AT2G40480, AT5G35460, AT3G22430, AGT3, AT4G07390, AT4G26650, PRR1, TRM18, HON4, AT2G42690, AT3G58580, IIL1, AT2G19880, AT5G06330, PGPS2, AT2G34123, RPM1, FRS6, AT5G55970, AT3G23450, MEKK1, AT1G32090, ALN, AT3G20930, AT4G04460,
AT3G46400, EXO70H2, AT5G20030, AT2G21130, AT1G15600, AT3G11740, EXGT-A3, AT4G23030, AT5G19900, AT4G02340, URH1, AT2G34315, AT3G42780, ASG8, BBX27, AT1G27090, LCR4, AGL50, AT5G39570, AT4G26400, AT4G36840, APL2, AT1G72110, AT1G68390, AT5G40900,
GRF9, AT5G15780, PROPEP4, AT4G24340, AT2G18890, PLPB, SLK1, AT2G36540, AT2G33190, LHCB2.3, AT5G66090, AT3G26880, AT2G31370, RRG, CYP97B3, ABCG13, AT3G06660, AT3G16900, VIM4, CPK13, AT5G04730, PUB18, AT2G04034, AT5G44250, AT5G11610,
AT3G21330, FRK1, AT4G22400, ZIP2, SWEET16, ABCA8, AT1G17830, AT2G19060, AT2G16890, AT5G22820, CRK26, CYP705A25, AT3G62870, AT2G18490, AT3G28440, AT5G59930, AT4G12820, SNAP33, AT5G33421, AT3G05932, ALPHA DOX2, AT1G22610, AT1G11145, AT1G22630, AT2G42660,
MOS14, SMG7, AT5G02580, PRF1, HSFC1, ALF5, STOP1, ACD5, AT1G20750, GSTU25, PIN7, AT2G32275, AT3G04020, GH9B17, AT3G17080, RAS1, G6PD1, AT5G67488, AT2G01300, AT5G40790, AT2G35260, AT3G03370, CYSD1, AT3G45248, TMT3,
AT2G46550, AT5G62340, AT2G19146, scpl46, AT5G19860, NIG, AT1G44080, GPX2, AT1G07100, VEP1, AT1G67470, AT2G45730, AT5G55560, AT1G35183, AT2G46572, MENG, AT3G25410, AT1G04770, ST2A, AT2G16490, AT5G41100, AAP6, AT3G58676, AT2G23945, AT1G53541,
AT4G18000, UPS2, EXPA24, AT5G41830, AT3G24080, AT1G60060, FUT8, AT1G06090, AP1, MAP18, AT3G29791, AT2G14290, AT2G19802, AT4G26950, EGY1, AT5G55550, GDU7, AT3G24100, AT5G54365, JAL34, AT1G61600, AT5G05180, AT2G29250, ADF2, AT3G04640,
AT1G26795, AT3G05936, PHT1;4, AT5G22520, AT2G29995, PANK2, IDD12, AT4G11750, AT3G45242, AT3G46080, AT2G33160, HA5, AT5G50880, AT5G52380, AT5G36100, AT1G35550, AT4G33660, AT3G26922, SRS5, AT3G14240, NAC053, OFP4, HHP2, CAM4, HAT14,
BGAL10, AT5G44950, UBC13, RPS18C, SUVH1, PAF2, FT1, AT1G66855, FPF1, AT5G60390, RPS2, CIPK1, ACP2, RAB8C, AT5G53940, AT3G59240, PRA1.B3, CSP41A, DWA1, GRF3, AT3G05990, AT1G14450, AT3G28880, AT1G11915, MIF3,
AGP22, AT3G19560, AT1G55525, AT1G31540, AT4G05370, AT3G23740, FLS1, AT1G63840, RLP15, scpl21, AT2G21690, AT5G55410, AT1G36730, AT2G02690, AT5G40470, UNE11, AT3G53930, AT2G41415, AT2G02515, AT1G60320, AT1G64295, AT2G36110, ERD15, AT5G50423, AT3G13820,
AT5G03775, AT1G54820, TOR, AT1G66620, AT1G19170, AT5G24600, AT5G13370, HCF106, AT5G35375, AT2G15560, CIPK21, AT3G63380, AT2G04115, AT3G04310, AT4G04315, MIR397a, AT1G69325, AT4G24050, RPB5C, DiT2.2, AT3G03730, AT4G17800, AT3G46930, AT2G43670, AT5G50010,
AT3G43520, DGK3, AT4G24644, ORP2B, PHB7, AT4G35165, AT1G32460, AT1G35150, AT1G54950, PP2-A11, AT4G00170, CML11, AT3G61080, APT3, AT4G25070, AT3G46240, AT3G56250, AT1G29670, RALFL30, AT2G04850, NST1, AT1G46840, AT1G56300, ATSYTF, AGL83,
AT3G61962, AT1G27640, EIL2, RanBPM, PIN6, AT4G22770, GHS1, MOR1, AT5G14510, VGT1, IRX9-L, STP4, AT4G01000, AT5G22860, AT5G01570, AT4G33730, AT1G51355, AT2G38630, CYP71B28, IGMT5, AT4G03540, OXS2, LCR35, UKL3, AT3G06000,
AT2G45126, AT3G57070, AT4G32800, AT1G26090, AT1G18410, AT5G12323, ESL1, AT1G26940, ckl5, PTB2, AT4G33810, AT4G33945, AT5G38100, AT3G09670, PDLP4, AT1G69360, RVE1, SS2, BGAL7, FRO4, PnsL4, AT5G37910, GBF1, AT3G11630, CRK32,
AT4G13650, AT3G25597, AT5G43830, AT2G41910, AT1G80850, EBF2, CAT6, AT4G00300, WRKY23, AT1G12170, AT3G15480, AT5G46310, PP2-A15, AT1G45015, ATFP8, SSP, AT4G11300, AT3G22810, AT1G08760, GH9B5, AT5G57790, AT4G11770, AT4G15680, AT2G16620, AT1G31319,
AT5G18900, AT5G03837, AT1G60730, AT2G05294, AT5G44830, AT1G51910, AT3G59370, AT5G10690, AT3G06455, AT1G64380, AT5G44565, CYP89A9, scpl6, AT4G39780, AT3G44620, AT1G23750, AT3G60300, AT5G65220, AT4G22235, AT2G04500, TDR1, CSN6B, AT3G21410, AT1G12190, SQP1,
EML2, SRF3, PAO4, AT5G06660, AT1G15890, RHC2A, AT4G23340, PRA7, RLP25, LCR21, NIA2, FHY3, AT1G13607, AT5G38750, AT1G23140, 3BETAHSD/D1, AT3G26130, ACBP2, AT3G09160, RABG3A, HIS1-3, AT1G51350, AT1G20250, KT1, AT3G21680,
MYB47, AT1G05291, AT2G46050, AT2G39870, LSH6, AGY1, PDLP1, PERK1, SYD, AT4G25660, GUS2, G2484-1, CYP72A14, AT3G02630, AT1G03920, TET9, AT5G03220, UGT73C1, AT3G17140, AT4G10080, AT3G15570, AT3G15900, PYD1, AT3G18340, AT3G27680,
AT5G62330, AT5G65480, FMO, OTP51, ALDH2B7, CPK4, NRT1.5, AT2G09970, WRKY31, AT3G55677, AT1G57540, AT1G19485, NOGC1, SUS4, AT2G29310, NAC046, AT3G03350, AT3G04010, PDAT, AT5G41940, AT5G19130, AT5G19700, AT3G45050, ATHM2, SUS1,
AT4G22190, AT1G06060, AT1G45207, AT1G72010, AT3G07025, LPP2, AT5G47340, AOP1, AT1G20360, SMO1-1, LBA1, AT3G45260, AT3G17400, AT5G24355, AT4G11810, TMT1, AT4G26910, SPL3, AT1G54445, AT5G67340, 4CL8, AT4G33840, ACL5, AT5G43150, AT5G09310,
AT3G51950, CYP724A1, AT1G20990, AT1G45160, AT1G63810, AT2G27200, AT3G61170, AT1G52342, LCR27, OST1, AAE16, bZIP4, AT3G05741, AT4G25900, AT3G10035, AT3G18950, AT4G12360, AT4G31130, AT5G61710, ROC5, AT5G04750, AT1G53345, MAPKKK21, AT2G04100, AT3G10970,
AT3G07400, MYB110, AT2G38970, CYP79B3, AT2G04925, PBB2, NUP1, ADF1, CLH2, AT3G59620, AT2G29628, AT4G09850, AT1G71000, AT1G32225, AT5G22960, FH3, ACA8, PLA2-BETA, ANAC026, NCED4, AT2G18196, AT3G26782, SWEET9, VPS54, AT3G42160,
AT3G56130, HAI2, LRL1, AT1G20920, GPX6, AT1G66930, AT5G21125, TGA10, MIOX1, HDG11, GA20OX5, AT5G02180, GL22, AT1G65850, AT5G59020, AT5G35605, AT2G24360, EDA11, AT2G39020, ISA3, PCFS4, RLK, RTFL21, AFO, AT1G62870,
AT3G10585, PP2-A3, AT5G14390, ZF2, AT2G44175, AT4G36860, AT1G54217, AT5G60760, HVA22E, PUM17, AT5G10750, AT2G15960, AT3G10200, GH9B12, AT1G07700, SIRB, BON3, AT1G28140, AT1G10090, AT1G63280, AT3G16740, MKS1, AT5G35870, AT3G61390, AT1G53050,
AT5G28052, AMR1, AT1G16840, AT1G08800, ACT4, NERD, AT3G57470, SMAP2, AT4G04990, CAO, MYB42, MSS1, TOP1ALPHA, HCD1, AT1G70180, AT2G12405, AT5G46520, AT4G12790, BGLU9, CID8, LPR2, CSTF77, AT1G18810, UGT84A2, BGAL11,
GYRB3, EXT4, SWEET14, AT2G23900, AT2G22145, AT4G37690, AT1G65000, AT1G13190, CAM7, AT1G20240, AT1G48080, AT4G13060, RHD2, GAUT15, PUB25, RL6, GRF1, SNRK2.2, PIN1, UMAMIT46, OXS3, PAB1, AT4G32190, UMAMIT35, AT1G59725,
AT5G48570, AT1G05550, AT5G25040, BPS1, AT4G31280, AT2G30300, AT1G48598, AT1G14670, AT3G48950, UMAMIT21, GASA1, AT2G03640, IVD, AT4G29710, LCR48, AT1G48195, PTR5, CSLC12, AT5G14730, PUP11, AT3G42130, TCP2, AT3G28490, AGL80, RTFL13,
IDH1, AT3G04440, AT2G21520, FAS2, KCS21, AT1G74350, OCT2, ARF11, AT3G17261, PTAC15, MAP65-1, SNI1, ALE1, AT4G19450, AT3G56140, PIT1, UMAMIT40, AT1G05370, NF-YA7, EXL7, AT1G63430, AT1G06170, SBH2, AT1G18950, AT1G08890,
AT4G25790, AT3G49350, AT1G32420, EMB2773, HTB9, AT1G64355, AT5G01750, AT1G48430, TFL1, AT3G21770, RAP2.9, AT2G35733, AT4G22170, AT1G35617, KLCR3, RTFL16, AT3G46960, AT1G15125, AT2G26800, NAC105, HINT4, CPSF73-II, AT1G11220, AT5G35910, ROF1,
CRC, AT3G03170, AT4G09110, BT2, MRB1, AT1G02300, C/VIF2, AT3G14030, ALL1, AT5G42470, AT-HSFB2B, ABCB11, AT1G50760, AT2G15318, AT1G76720, HAC5, AT5G53490, EDA34, AT1G62270, LBD10, AGL38, TLP7, AT5G49640, AT5G47900, LHCB2.1,
CEV1, AT4G34170, AT4G25330, AT4G22160, AT1G21830, AT3G44120, FLA7, RGXT1, AT5G44080, NSP1, AT5G60548, AT4G10680, AT2G12400, AT3G49300, AT1G51920, AT2G18140, ELF5, AT2G42490, XBAT35, JKD, AT1G48530, AT1G73350, SCE1, WRKY53, CSLB03,
AT2G11891, AT2G10975, AT4G13010, CRK18, AT4G37445, GAD4, IGPD, AT2G05500, SUVR2, RPS11-BETA, AT5G63070, AT1G25500, AT5G24880, NPH3, AT2G03490, ERA1, AT4G23885, AT4G13730, AT5G16453, AT1G36060, AT2G36260, AT3G10780, GSTU4, CYP96A10, AT2G25190,
AT1G80230, AT1G24040, AT3G49710, AT5G58530, CNGC3, MLO8, MIR850, AT1G62220, HMA2, AT3G21140, AT3G32940, AT1G78230, AT5G11660, RBL2, USPL1, AT1G49290, AT4G26230, TT5, AT2G37362, GEK1, AT1G17540, G4, AT3G26510, AT4G30680, AT1G21560,
SYP111, AT5G11325, AT1G07650, QUL2, Hop3, AT2G48075, AT2G38900, CIPK17, AT5G64880, MYB25, AT5G02000, SERK4, SPI, LCR43, AT3G29797, AT2G21560, AT4G13270, AT3G59300, AT2G20920, HAT22, RSL1, AT5G22580, AT2G15980, AT3G43880, GulLO2,
AT1G21400, AT5G44582, RecQl3, AT3G44070, AT5G45440, AT1G30240, SHB1, AGK2, WNK7, AT4G25830, AT2G35850, AT5G38344, AT1G63205, FBA6, UGT84B1, AT2G43880, AT1G23052, AT1G65550, AT3G59170, AT5G24370, AT5G42235, UNE15, IMB1, AT3G50710, ABCE1,
AT3G13690, AT1G42525, J11, AT2G27180, PI-4KBETA2, AXR1, AT3G55540, AT5G05090, E1 ALPHA, MEE25, AT3G15358, PFK7, AT1G70120, CYP709B1, AT5G64870, NUC-L1, CYP706A6, UBP11, PUP3, AT3G58080, CIPK7, AT2G22930, AT1G33260, AT1G75230, AT5G17190,
RAB18, CHR5, emb1579, AT4G09890, AT1G05970, AT3G56330, AT5G25440, AT5G59700, ckl10, MPK17, AT1G21660, FAMT, WCRKC1, AT4G23870, AT1G11660, AT5G54760, AT5G44290, AT3G27540, AT1G69090, NET4A, AT1G60400, WPP3, PI4K GAMMA 7, AT1G12850, AT5G57567,
AT4G09500, CYCD3;3, SnRK1.3, J8, ENODL20, CAB1, VTI13, LOX5, XERICO, AT3G51325, AT2G21010, VSR3, SDN3, ATN1, SVR1, AT5G67265, PIE1, HSFA6B, AT1G35040, 3xHMG-box2, AT5G64110, AT3G21390, MLO1, VEL3, AT1G17940,
LecRK-I.9, AT4G33710, HB53, ZAT6, AT2G36030, AT5G12150, AT3G26560, PSAD-1, AT4G22870, AT1G73390, AT2G16190, GLR2.3, UBC20, AT1G15620, AT1G02670, HCF101, AT4G17940, AT4G22960, RALFL10, BGLU22, AT1G74470, DNF, AT2G33410, AT4G00940, CNGC18,
AT1G19900, AT5G38620, AT3G21810, AT4G17486, AT2G26270, AT4G21500, HCF243, AT2G41190, AT3G47980, IP5PII, AT1G04480, AT5G52270, SUMM2, LHT1, GGP1, BOA, TBL39, CER3, BIGYIN, AT4G28140, KAT2, AT4G37190, SPX4, AT3G24513, MPC,
AT4G23730, ROPGEF3, COP8, AT5G22990, AT2G22440, NTL8, STY1, GSA2, SK8, AT5G04885, AT5G26673, TRE1, AT5G48140, AT2G21340, SBE2.2, AT4G03565, AT2G31140, AT1G51250, IQD28, AT1G57906, CNGC19, AT1G76450, AT4G27657, AT1G70390, PD1,
AT5G44578, AT1G23170, MYB19, LCR17, AT3G24517, AT5G63190, AT4G27745, AT5G10625, AT5G07160, AT5G60030, AT4G26060, GRP2B, AT1G16858, AT1G29357, AT3G01360, PUCHI, AT5G13600, ABCB23, AT1G34041, CID11, LBD35, TBL14, HB31, AT2G06040, AT5G59500,
AT2G14760, AGL20, AT2G27770, PP2-B12, AT1G30710, AT5G49410, AT4G27050, AT2G40130, AT1G73200, AT3G28715, KCS5, AT5G48465, AT5G24070, AT1G43665, SRS7, AT2G16460, ROT3, AT2G28510, AT1G51320, ZIP1, CEL3, AT3G46610, AT2G13895, AT4G32060, AT5G47310,
DUF 10, JAZ4, AT4G10550, AT5G23350, HAK5, AT4G36945, AT2G02680, PME2, AT5G41590, AT5G56480, AT4G09420, GCT, PDK1, AT1G54890, DREB19, NUDX27, MYB114, AT1G24267, HEMA1, AT2G44798, AT1G64405, AT2G24755, AT3G56880, Z-ISO, AT3G08020,
CYP79A4P, AT2G14247, EMB1444, HDG4, AT5G46840, AT1G10417, ZPR3, AT3G07550, PPR40, AT3G03940, Hsp81.4, RTFL11, TBL41, AT1G66460, A/N-InvC, EXO70H5, HAM3, AT4G00290, AT1G18470, TH8, RLP53, AT2G24830, CMPG2, TOM2A, AT5G42405,
AT3G05160, AT5G03406, MES18, CYP76C2, GATA26, PLP3a, AT1G27110, PRT1, PYR6, AT5G25310, AT3G03270, AT5G64590, AT1G16940, SNZ, AT1G54460, AT1G58390, AT5G64090, GASA6, ASAT1, AT5G19340, AT1G67450, UGT80B1, CCB3, SNRK2.10, AT1G34844,
CYP79C1, AT5G18420, AT1G66045, AT1G47810, SHI, AT1G16100, AT5G05070, AT3G26920, AT1G03050, AT2G04360, AT5G61820, AT3G13370, AT2G21120, AT4G03635, AT2G17860, SNRK2-8, PROPEP3, UMAMIT30, ABCG3, GSTU10, AT3G03140, AT5G50060, AT4G08028, AT5G08520, AT4G13530,
AT1G54020, AT5G63220, AT1G15480, AT5G44910, SDH2-1, AT2G39390, RH1, AT1G27240, AT2G35290, ABF1, AAP1, RTFL20, AT4G19430, ERF38, AT4G23040, AT5G24205, PUM13, AT1G66870, DGL, GR-RBP2, IBR10, AT5G57625, AT2G25730, ZML1, KUP11,
AT2G24800, LCR31, AT2G02870, AT3G27390, OTP84, AT5MAT, AT2G45685, AT3G56930, NAC097, ENODL5, AT4G09840, AT5G40290, AT1G67050, AT5G24620, SQE2, AT1G25400, AT1G70944, CYCJ18, AT4G16680, AT1G60680, UMAMIT45, WRKY48, ATG12A, AT3G55020, AT2G40620,
AT2G30160, BRL3, AT2G04930, AT3G46890, AT4G15700, AT5G37473, AT1G44890, AT1G50620, AT5G53480, AT1G09935, cPT5, BPS3, c-NAD-MDH2, AT3G28500, SPX1, LPPbeta, AT3G48208, AT5G14940, UBC31, CYP81D5, AT5G63200, AT5G50930, AT1G24300, APR1, MYB45,
KAI2, MAD2, VPS20.1, AT4G32000, AT5G18970, AT3G19274, SOL1, AT1G48510, AT4G28780, RTFL10, HSFA3, AT4G10360, MIOX5, MIR857, VPS2.3, AT3G28680, AT2G30620, HEMG2, AT1G13360, AT1G53450, AT3G23080, AT2G18540, AT4G10200, MIR169m, AT1G09170,
AT1G48770, LSM1B, AT5G55055, AT3G15630, LHCB4.3, APRR2, AT4G32240, AT1G29020, FAR1, BLOS2, AT3G15960, CLL1, AT2G44390, AT3G11860, CLE20, AT5G49400, XGD1, AT4G10890, AT1G44085, AT1G75560, AT1G55210, AT4G19580, AT3G09405, RBL3, AT1G52347,
LECRKA4.2, AT3G07840, AT1G11090, HHP4, AT4G19950, AT5G12060, AT2G33280, AT1G36320, AT4G37950, TRO, AT3G61280, AT3G01950, bHLH34, PPCK2, CHUP1, AT3G14172, MUM2, AT4G08039, MIR773a, AT5G41060, AT3G49560, AT5G20370, AT1G74610, AT5G57010, AT1G52490,
AT1G06640, LCR47, CKX2, AT1G35210, PAA1, HIPP22, AT2G20070, AT1G52510, SEH1H, LAX2, HIT3, RBX1, NIT4, AT2G26050, AT5G62865, TET11, AT4G31650, AT1G57730, AT2G35070, AT2G35580, AT1G67300, AT4G08850, AT3G61680, AT1G30250, SBH1,
AT1G76480, AT1G47830, LCR49, POR, NPY4, AT1G72900, PROPEP6, CDR1, DML3, STZ, TRM9, AT1G68260, AT1G32660, ALY1, CYP78A9, TAF11, HVA22C, MYB88, AT4G26660, AT5G26670, AT4G22620, AT5G61865, AT2G34890, AT3G54925, AT1G66173,
SK 11, SKP2B, AT2G02720, AT3G25270, AT5G52390, AT3G61500, AT2G39750, AT3G10810, AT5G49750, AT2G30720, AT4G10820, LSU1, CAT1, AT3G59940, AT5G35945, ADT4, XT2, RALFL15, VPS60.2, AT4G31470, AT1G59885, VTC5, SAP7, LCR63, LFY,
AT1G69610, SNRK2.3, AT3G28570, AT2G40310, AT3G07830, AT4G24780, FRB1, AT3G18680, AT1G74680, AT3G45430, PUB8, AT5G38440, UCNL, AT2G14910, TRZ3, AGL42, PDE135, AT1G74870, MIS12, ATUBC2-1, PAP12, AT5G51410, HB32, AT5G54170, AT1G05675,
AT1G21520, AT5G45450, CP29, SS1, ATI2, AT5G46650, PP2A-1, AT5G01890, AT5G39560, ORTHL, AT3G11380, AT3G58570, AT3G29410, AT3G47380, CYP71B8, LHB1B1, CYP97A3, RIP5, AT4G00590, AT4G01460, AT1G08032, KIPK, AT1G52615, AT3G56891, PLA2-ALPHA,
AT1G76210, XTH28, AT5G23950, AT2G19780, AT2G19572, AMS, AT4G15930, AT1G63850, RGF3, AT3G18670, LTI78, AT5G49610, AT1G28080, FSD2, AT5G17540, AT5G42146, AT2G12935, AT4G35110, CYP718, AT5G46950, AT3G17450, AT3G26860, GP ALPHA 1, AT3G22570, FLA10,
AT2G20170, AT5G64850, AT5G66564, CID9, AT1G30760, AT5G39493, AT1G34042, AT1G12805, PRA1.E, AT1G73210, RABC2b, GLR2.2, AT1G56418, AT4G24410, AT3G02120, AT4G22560, AT5G39330, SCA3, AT2G16505, AT1G34580, AT1G32020, AT5G27860, KINESIN-12B, NPX1, AT2G34170,
AT3G47020, AT2G19240, AT4G26390, LOX2, AT4G28360, CYP96A4, CPL1, AT1G11170, AT3G51500, SCRL25, CF9, AT5G51950, AT2G20420, AT1G57780, AT5G16230, AT5G43230, GRH1, PUM15, AT4G08230, AT3G01260, RER1B, AT5G55507, AT1G43610, AT4G12382, AT3G13228,
AT1G25240, AT3G10980, AT1G63110, AT1G71691, AT1G77160, RPN12b, SPA1, GF14 PHI, AT1G23950, AT5G28615, AT5G47090, CAF1, AT3G19430, AT2G30690, AT1G12500, SDH2-3, SLT1, AT3G01850, AT5G57210, RLP4, AT1G68820, AT1G10720, LOS2, AT2G30190, AT1G28700,
AT3G15750, AT1G67800, FIB4, AT3G27350, MES7, AT5G39470, ALIS5, ST4A, ERD10, AT3G07760, AT2G24350, AT3G58795, AT3G48390, LCR44, AT4G00880, AT4G23680, AT1G54740, LBD25, VAB3, AT5G42330, AT1G29010, AT4G12000, CPK16, AL6, AT3G28250,
AT3G28020, AT4G23860, NEK1, PPa2, RALFL25, ZFP7, AT1G61750, AT1G33780, PSD, AT5G59350, LOV1, SCPL49, NTMC2T6.2, AT2G31018, AT1G21440, AT4G03150, PAN, AT1G11620, AT3G50150, AT5G54930, AT5G09630, AT3G48180, CPK23, MMZ3, CCL,
AT3G60710, AT1G20691, AT2G01970, RAP2.11, AT4G20362, AT5G45840, AT5G40270, AT1G47940, DEL2, UNE16, AT2G20784, LAC14, STP6, NAC089, FBS1, AT4G20100, PREP1, AT5G63820, AT1G02270, SRP3, AT1G11362, OFP15, AT3G03030, SC3, CYP71B25,
QWRF8, MTO1, AT5G05320, AT5G26360, MEE12, AT4G33820, AT3G61770, cdc2cAt, CM3, AT1G48820, AT1G11630, AT3G54410, AT5G66558, WRKY42, AT3G32040, AT2G42920, AT2G31005, EMB2816, RPA1A, AT5G48050, scpl48, LCR19, AT1G77260, AT1G63660, BGAL4,
AT1G22410, AT5G61590, AT5G38220, AT1G20795, MTHFR1, RPL15, AT1G13448, LSM1A, AT5G24890, AT4G10280, ML5, AT3G61290, AT3G30778, HSP1, EXLA1, NIMIN1, AT2G05635, AT3G55252, PNG1, PFK6, AT5G43490, LCR62, AT1G76920, AT3G05937, GA20OX3,
MYR2, AT5G28000, AT1G72180, AT4G38520, AT1G36510, AT3G13940, CDL1, AT5G44090, RD21A, AT2G27500, UBP22, AT3G31430, AT5G02420, AT3G06150, AT4G28370, ELF5A-1, SDHAF2, AT3G11825, AT5G61910, FBW2, AT5G55900, PYR1, AT4G22520, SUVH5, VAMP713,
AT3G55410, AT2G26730, RGXT3, AMY3, AT5G46960, AT3G50520, FRO8, CEP2, AIR9, MYB39, UGT84B2, LBD7, NRAMP2, AT2G34300, PRR5, AT1G66220, AT5G10370, AT2G29180, AT3G55070, PME31, AT5G48710, AT1G20600, AT1G29640, AT1G29870, AT5G51730,
AT1G23040, AT1G68430, AT4G19800, MYB94, AT5G49220, PUM7, CHX18, AT1G43000, AT4G31760, WRKY55, AT5G59100, AT4G24130, TBL26, arpc2b, AT5G44710, AT1G24230, AT4G22580, SGT, TEJ, INO, AT4G32110, AT2G18180, AT5G54340, MIR781a, AT2G21570,
RS31a, AT5G49430, AT5G17070, EXL2, AT3G11180, GDPD2, AT1G68280, GRP7, AT3G60510, AT5G48750, PC1, UGT84A3, AT3G58690, AT4G07408, AT2G16220, AT1G26800, UXS5, TUB9, RIC4, PYL11, LCR46, ABCG16, AT4G30990, AT1G32760, AT1G76270,
AT4G18220, AT5G02811, SHM6, emb1967, OFP17, PIRL8, AT2G43200, MIR172b, AT2G45360, AT4G22390, AT4G21323, AT2G38390, AT4G12900, AT1G62240, NDL2, AT2G32415, UGT85A7, RBOH F, AT3G25750, OPT9, AT5G40810, SULTR3;1, AT3G21945, MLO6, AT2G04480,
AT1G31370, AT3G21338, AT1G23660, AT3G24240, AT4G22800, AT1G45403, AT5G44286, AT5G44705, AT3G13175, AT3G51120, AT4G37210, AT3G27240, AT1G36940, AT3G01860, AT1G19310, ZIP12, AT1G21475, AT1G15590, SCRL11, AT2G30660, FRS2, AT4G10730, SDRB, AT3G47010, COR314-TM2,
STT3A, ECA4, AT3G24460, IAMT1, AT4G19190, AT5G04760, AT5G51380, AT5G47070, CORI3, ABI5, COR15A, AT2G35585, HR3, ARI4, AT4G21895, AT3G14452, AT4G15610, AT4G15545, AT4G25980, AT2G25210, AT1G44920, AT2G29880, AT5G54320, AT5G05450, AT1G20470,
AT4G22214, TIC40, AT1G21835, CID6, AT3G27770, AT5G36260, AT3G04840, AT5G56940, AT3G03920, AT4G10430, DAG1, PLDEPSILON, AT3G01085, AT4G38380, SUVH2, OPT3, AT3G21371, PGL34, AT1G48990, AT1G59740, AT5G51790, AT5G04160, AT1G47280, AT1G21010, AT4G30380,
AT1G10280, AT4G21216, AT1G05020, AT2G37220, AT5G44572, AT1G47470, ZIP7, NIR1, CRN, AT3G11150, AT1G04670, AT1G49570, AT2G40350, AT1G73602, SPC98, ATHSP22.0, AT3G16370, AT4G12290, AT5G62420, GLN1;4, AT1G45688, AT5G03970, GAD5, AT1G34280, AT4G32030
